Organism: Homo sapiens
Source: miEAA, MNDR precursor

microRNAs (1):
hsa-mir-155

microRNA set: Anaplastic large cell lymphoma
